Organism: Homo sapiens
Source: ScType database
Tissue: Eye

Expressed markers (23):
- ARR3 (arrestin 3)
- CABP4 (calcium binding protein 4)
- CACNA1D (calcium voltage-gated channel subunit alpha1 D)
- CRX (cone-rod homeobox)
- EDN2 (endothelin 2)
- GJD2 (gap junction protein delta 2)
- GNB3 (G protein subunit beta 3)
- KCNQ5 (potassium voltage-gated channel subfamily Q member 5)
- LRIT1 (leucine rich repeat, Ig-like and transmembrane domains 1)
- MED1 (mediator complex subunit 1)
- NRL (neural retina leucine zipper)
- Opmw
- OPN1LW (opsin 1, long wave sensitive)
- OPN1MW (opsin 1, medium wave sensitive)
- OPN1SW (opsin 1, short wave sensitive)
- PDE6B (phosphodiesterase 6B)
- ROM1 (retinal outer segment membrane protein 1)
- RP1 (RP1 axonemal microtubule associated)
- RP1L1 (RP1 like 1)
- SLC24A1 (solute carrier family 24 member 1)
- THRB (thyroid hormone receptor beta)
- TSPAN10 (tetraspanin 10)
- TTC8 (tetratricopeptide repeat domain 8)

Cell type: Cone photoreceptor cells, Eye
